Organism: Homo sapiens
Source: ChEA3, ARCHS4 co-expression library
Content: the 300 genes whose expression follows the factor's most closely across public RNA-seq samples

Co-expressed genes (300):
LMOD3, TTC28, ZNG1C, SHOX, PLD5, GDPGP1, KLLN, ME2, WIPF2, RPSAP48, PCDHA5, CNNM2, HNRNPA1P54, SINHCAFP3, NEGR1, HSPA4, ZNF414, NEUROD2, KCNJ2, BTBD7P1, SLC2A4, DNASE1, USP8, RAB12, NABP1,
ZNF26, PPARA, BPNT1, PLEKHA3, NOVA2, HEPACAM, IGLJ5, ASB15, POU5F1P7, FAM228B, TTPAL, ZC3H8, KCNJ3, CEP43, SYT14, RBM22P2, PCDHB1, ZNF471, MARVELD2, ZBTB8A, CACNA1D, PDE11A, SPATA17, GMFB, CDADC1,
SLITRK5, PLCE1, PCDHGA6, PHC3, GPM6A, LCMT2, PGBD4, TNFSF13B, RILPL1, SCAND2P, CA5A, THUMPD1, RPS6KA6, SPATA4, MPV17L, NCR1, SLC60A2P1, PDZD7, EXOSC6, NDUFV3, GPR35, CD47, MACC1, ZBTB8B, NTNG1,
FGF23, ASPA, FBXO15, ZNF688, ABCA9, RNF24, TNFRSF25, NEDD4L, IRF2BPL, HTATSF1P1, MAFF, STPG1, ANK3, UBE2W, GPR157, MARCKSL1P2, RPLP0P2, H4C15, DMAC2L, CEP41, NOG, CCNI2, CACNA1A, RPS6KA5, DNAL1,
APOOL, TNRC6B, AP4S1, MOGAT3, KCNJ15, YIPF4, ZNF557, NCALD, EFCAB3, LSM3P5, FAM107A, TTC7B, STAG2, TRIM73, OR51B8P, NPFFR1, ZNF302, LIPH, SLC9A4, KIF6, RNF168, KIR3DX1, PACRG, BTN3A2, TRABD2A,
S1PR2, ATAD3C, RNF150, SLC25A45, CNOT6L, ZNF793, CELF4, MORN3, MARVELD3, PAQR7, NUGGC, WIPF3, HNRNPA1P40, CNR2, DNMT3A, PCDHA4, RHD, HS3ST1, ZNF70, TMEM266, COX5BP8, TMEM212, NDUFB4, SPTLC3, CCDC122,
LPAR4, F2RL3, ZNF285, TCF23, TFAP4, PTGIR, FBXL18, PDGFA, FAM221A, ARID3A, SLITRK4, CFAP69, GANAB, WTIP, SCLY, MYO15A, ZSWIM1, MIDEAS, RPL32P26, TSLIG1, LRRC57, GPLD1, PRRG3, SLC22A25, AP1M1,
HMGN1P14, ADAMTSL3, BCAS4, FAM184B, GALNS, LYRM1, NPM1P40, U2AF1L4, CNTLN, FAM124A, U2AF2, KCTD19, SLC35E3, PKD1L2, HLA-DQA1, NXPE3, FRK, MCF2L2, NUCLEOLINP1, ZNF891, HYKK, CCDC170, ONECUT3, NDUFB4P5, FBXO48,
MAVS, VRK3, AGO3, INTU, PCSK7, ERCC4, NAALADL2, EIF4G1, GTF2H5, MGAT4C, BCORP1, PPM1K, AHCY, ZNF835, CYP46A1, ASB3, MAST4, SHISA9, OXA1L, APOBEC3D, SEC61A1, GRAMD4P3, ETFBKMT, ZNF385D, HOOK3,
BTBD9, TRIM13, SLFN12L, CATSPERG, CLEC2D, BMPR1B, TSLIG3C, COA8, GSTO2, MYO10, AP3B2, ZC3H12D, UNGP1, TRIM38, MRPL40P1, ZBTB20, CADM1, CCDC125, CLN5, USP5, LRRC59, EMX2, FADS3, SMG5, ZNF37A,
ZNF333, NIFKP4, HERC2P5, PIAS2, EIF4H, TOGARAM2, HERC2P8, ZNF665, PPIAL4G, LIN52, ALG14, CPEB1, TRIM72, ZNF445, EPHX4, AVL9, CCR4, GTF2IRD2, FAAP24, PCBD2, OR4A16, SND1, UPF1, TCAF2, PGAM1,
LYPD4, WHAMMP3, CCNB3P1, ZNF506, CBX1P3, MTO1, ZNF705A, SP100, PRRC2A, ZNF37BP, TTC39B, ZNF99, TRIM28, BCDIN3D, MTHFD2P1, SEPTIN14, RAD54L2, WDPCP, UBE2B, ZCCHC10, PSMD3, P4HB, ZNF785, SLC25A16, BSG

Transcription factor: FOXP1 (forkhead box P1)
